# MTERF1 (mitochondrial transcription termination factor 1)

Organism: Homo sapiens
Source: ChEA3 tissue library, upper GI
Content: genes co-expressed with the factor in samples of this tissue

Co-expressed genes (300):
PABPC1P12, EPHA8, RP11-364M6.1, CEACAMP10, CIMIP2C, PDE6D, DASS-23B5.1, SDSL, RP1-152L7.5, CCP110, GJB4, SIRT5, HNRNPKP3, MBNL3, KIF9, LRRC63, STEAP2, LL0XNC01-131B10.2, ENTPD1, SLC10A5, SYT9, ARL4C, TSSC2, NAIF1, HENMT1,
RRP9, ALG2, RBKS, VPS37C, LYPD6B, FUT2, CEP20, ARMH1, SLC52A1, MINDY2, PTPRT, OR7E36P, RFX8, TUBGCP2, ABLIM3, EIF1AD, STAM, RP11-343H5.4, BBS5, CFAP46, CTNNBL1, RSU1, CYC1, RPS23P8, TSPAN13,
EID3, TRIM54, STAM2, SLC25A1, RPL7L1, RPL39P5, ADAM11, ZNF263, LYARP1, HES6, HOMER1, METAP1, LDAH, FAF2, SPTA1, PRDX3, RP11-894J14.5, DELE1, PRELID3B, DHCR7, CDH12, DUSP14, BARX2, MTFR1, GCSHP5,
ACP7, NOL3, PCYT2, ARHGAP11B, COX6C, TUNAR, OSTC, KPNA6, TXNDC9, VIPAS39, OVOL1, SIGLEC10, DEFB1, IL17RE, FAM220A, AFF1, LECT2, EARS2, DCXR, RP11-467J12.4, CD37, SNX16, YIF1B, AGTPBP1, GLE1,
TLR3, CLEC12A, CABP7, MGC2752, GUSBP2, PATL2, NAP1L2, RP11-504P24.3, DBP, TCAM1P, CNPY2, FAR2P2, NDUFV2, IMMP2L, CALML4, ZNF408, TUBG2, SLC51A, CD28, HSD17B10, ZMAT5, HTN3, TMEM144, RP11-17M15.2, TCF20,
CCDC150P1, ANKRD30B, AC244489.1, IRF5, NPIPA8, CICP14, SPG21, CUL3, SPA17, FAM184B, UPK3B, CDV3, ACY1, POMZP3, RPS12P26, ERVK3-1, ANKLE2, CWC15, ATP5F1E, ZNF233, TMEM209, LARP6, PDE9A, SULT1A3, CFAP221,
RP11-977G19.10, PSMA5, GCSH, RPL26L1, CRYZL1, KMO, SEH1L, AGAP1, ACAT2, RPL7P9, CENPBD2P, CTSH, SFXN4, ELP2, SLAMF7, RALGAPB, C1orf198, ARMCX7P, MASP1, AP1B1, ABLIM2, MARVELD3, STX5, CHD9, PHLDA2,
ATP6V1H, CFAP97D1, TMEM108, AC025335.1, HSD17B13, FOXK2, CPEB2, PABPC5, NANOS1, NRN1, D2HGDH, RAB3IP, LETM1, CALM3, RPSAP70, ELOC, POLR2J4, FIGN, SPCS1, ATG5, SH3BGRL3, ETF1P2, RP11-57G10.1, Z97634.3, RP11-266K4.1,
RAB7B, TCP11L1, SEC16B, MECR, CLOCK, INPPL1, CEP126, TMPRSS13, SYN2, S100A13, FERRY3, AD000091.3, FZD6, CYP2B6, ITK, CH507-9B2.3, YPEL1, SFXN1, PRKRA, CH17-5A7.1, TTC21A, RBM23, TTLL9, MYL6B, HYCC2,
BTBD7, RFK, VANGL1, MAPKAP1, RP11-1212A22.4, ITGAD, ZNF596, VEGFA, RP11-832N8.1, MATCAP1, SSB, RPS6KA6, MRLN, RAB14, ABO, MTLN, FTH1P16, AC108463.2, CYTH2, SCX, RP11-342F17.1, RP11-392O18.2, LRRC70, LMAN2, MZT2B,
RP11-692M12.5, RP11-63K6.4, RP11-227H15.7, RP11-304F15.5, TLR1, RPSAP44, TYW3, CTD-3141N22.1, RUVBL1, RP1-161C16.1, RP11-211G3.2, TNPO2, RBM48, RP11-178L8.4, SMDT1, LYPLA2, AC092638.1, EEF1GP7, FHOD3, CISD1, CCT4, RPL7AP8, ESPN, PET117, ISL2,
NPIPA7, FAM124B, AC092641.2, PMCH, PRSS3, FUS, SCLT1, SPATA33, MTX2, NECTIN2, RP11-496H1.1, CEP120, PHKG2, MC2R, NAV1, COMMD1, RP11-641D5.1, WHAMMP2, CNOT2, SPDYE2, SASH3, COMT, MTRNR2L7, CIMIP1, NGLY1
